# TG(24:0/22:2(13Z,16Z)/20:2n6)

Organism: Homo sapiens
Source: Harmonizome dataset HMDB Metabolites of Enzymes
Set type: metabolite
Association: protein-metabolite associations by manual literature curation
Measurement: association by literature curation

Genes (34):
APOE LIPE PNLIPRP2 DGAT1 CEL PLB1 PNLIP CETP LIPG CD36 APOA5 APOB MOGAT3 APOA4 DGAT2 LIPF CPT1B MOGAT2 CPT2 LIPA LPL LIPC APOA1 P4HB CPT1A
MTTP MGLL CES1 PNLIPRP1 APOC3 PNPLA3 PNPLA4 SLC27A1 MOGAT1

Link: http://www.hmdb.ca/metabolites/HMDB47496
